Set: SMS-CTR
Species: Homo sapiens
Database: Enrichr library DepMap CRISPR GeneDependency CellLines 2023
Set type: genes whose CRISPR knockout reduces the fitness of a cancer cell line
Resource: https://depmap.org/

Genes (554):
AARS2, ABHD11, ACR, ACSL3, ADAM11, ADAT3, ADSS2, AKIRIN1, ALG5, ALKBH5, AMBRA1, ANAPC13, ANHX, ANKRD52, ANKRD65, AP1G2, AP3B1, AP3S2, ARF1, ARHGAP11A, ARSB, ASB6, ASCC3, ASCL5, ATOH8,
ATP23, ATP2B1, ATP5IF1, ATP5MC1, ATP5ME, AUNIP, AZIN1, BAP1, BARD1, BAZ1B, BBLN, BCAS3, BCDIN3D, BCL2L13, BCS1L, BHMT2, BIRC2, BMF, BNIP3, BRCA1, BRD1, C11orf91, C17orf58, C1QBP, C1QTNF9,
C2orf68, C8orf33, CA5A, CACNB3, CAMKK2, CAMLG, CARM1, CARS2, CAST, CCDC12, CCDC144A, CCDC51, CCDC85B, CCND3, CCNT1, CDC25A, CDC42SE1, CDCA3, CDK2AP1, CDK6, CDKN2AIP, CEND1, CENPF, CENPP, CENPX,
CEP131, CEP97, CFAP410, CFDP1, CHTF18, CIAO2A, CIBAR2, CIP2A, CIRSR, CIT, CITED4, CLHC1, CLK2, CNIH4, CNOT9, CNPY2, COA3, COA5, COA6, COA7, COASY, COG4, COG6, COIL, COQ2,
COX11, COX4I1, COX5B, CREBBP, CSH2, CTDNEP1, CTXN1, CUL2, CUTA, CYB5B, CYC1, CYP27B1, CZIB, DCDC2B, DDI2, DHODH, DHRS4, DHX30, DICER1, DIP2B, DNAAF5, DNAJA1, DNAJB6, DOLPP1, DPH2,
DPM2, DPM3, DPP9, DPPA5, DPY30, DRG1, DRG2, DROSHA, DSCC1, DUXA, DYNLT1, EEF1AKMT3, EEFSEC, EIF3L, EIF5B, EMC1, EMC4, EMC6, EMC8, ENO1, ENSA, ENTR1, EPOP, ERCC6L, EXOC8,
FAAP20, FAM222B, FAM50A, FANCM, FAR2, FASN, FBXL6, FBXO33, FBXO36, FDX1, FERMT2, FLII, FLT3, FOXO3, GART, GAS1, GATC, GCN1, GCSH, GGCX, GID4, GLI4, GLRX3, GLRX5, GOLGA6B,
GON4L, GPATCH1, GPI, GPX8, H2AC7, H2AC8, H2BC18, H2BC26, H3C4, HAP1, HAPLN2, HDHD5, HEATR6, HECTD1, HEMK2, HEY1, HMGN1, HNRNPA1, HNRNPA1L2, HNRNPR, HOXC11, HOXD13, HRAS, HSP90AB1, HUS1,
HYDIN, ICE2, ICMT, IDH3A, IER3IP1, IGF1R, IL9R, IMMT, IMPDH2, INHBE, IPPK, IQCC, IRS1, ISYNA1, ITPK1, JMJD6, JUND, KAT2A, KAT7, KATNB1, KDM8, KDSR, KIAA1143, KIAA1328, KIAA2013,
KIF14, KIFBP, KLF16, KLF7, KMT2D, KPNA2, KRAS, KRTAP5-1, KRTCAP2, LAMTOR1, LAMTOR4, LARP6, LCN6, LDB1, LEMD3, LENG1, LIMD2, LIN54, LLPH, LRRC45, LSM12, LTB4R, LUC7L2, MAIP1, MANF,
MAP2K2, MAPK1, MARCHF5, MARCHF9, MBD3, MBTD1, MCEE, MEAF6, METTL1, METTL17, MFSD11, MIEN1, MINDY2, MIPEP, MIX23, MMGT1, MMP23B, MPHOSPH6, MRPL12, MRPL14, MRPL16, MRPL17, MRPL19, MRPL23, MRPL28,
MRPL46, MRPL50, MRPL58, MRPS18B, MRPS18C, MRPS26, MRPS30, MRPS31, MRPS9, MS4A15, MT1X, MTMR4, MUC20, MUS81, MYBL2, MYG1, MYH11, MYO18A, MYOD1, MZF1, MZT2B, NAA30, NASP, NDE1, NDUFA2,
NDUFB6, NDUFS3, NEK1, NF2, NFATC2IP, NFKBIE, NFYA, NGLY1, NIF3L1, NIPBL, NISCH, NME2, NONO, NPEPPS, NR2C2AP, NRDC, NSMCE1, NSMCE2, NSMCE4A, NUTM2A, NXT1, OR4D2, OR4K1, OR9G1, OST4,
OXLD1, OXSM, P2RX3, P3H1, PABIR1, PAQR3, PARL, PARN, PARP1, PARS2, PATZ1, PBX2, PC, PCED1B, PCMTD2, PDCD5, PDCD6, PDCD6IP, PEF1, PHF12, PIGH, PIGS, PIGY, PIK3CA, PIN4,
PLAGL2, PMVK, POC1A, POGZ, POLE3, POLE4, POLG, POLQ, POLR1D, POLR1G, PPA2, PPP1R3E, PRCC, PRDX2, PRDX6, PRKRIP1, PROCA1, PROS1, PRPF39, PRRC2A, PSMG1, PSTK, PTGES2, PTK2, PTOV1,
PTP4A2, PTTG1, PUM2, PUS1, PXN, RAC3, RAD23A, RAF1, RANBP1, RARS2, RASA4, RAVER1, RBM15, RBM23, RBSN, RCC1L, REN, REV3L, REXO2, RFC1, RHBDL1, RHOA, RHOF, RIC8A, RMI2,
RNASEH2C, RNF168, RPIA, RPL41, RPP25L, RPS6KA1, RRAD, RRAGA, RRAGC, RSAD1, RTRAF, RTTN, SACS, SAP130, SCAF1, SCG5, SCNM1, SCYL1, SDF2, SDHA, SDHB, SELENOH, SEPHS2, SEPSECS, SERF2,
SETD5, SETDB1, SETX, SGK1, SGPP1, SH3BP5L, SINHCAF, SIX1, SLC16A1, SLC20A2, SLC25A10, SLC25A22, SLC25A26, SLC25A37, SLC25A41, SLC25A5, SLC30A9, SLC31A1, SLC38A2, SLC3A2, SLC4A1AP, SLC6A12, SLFNL1, SMARCA4, SMIM3,
SMIM7, SNAP29, SPAG5, SPATS1, SPIC, SPTSSA, SRD5A3, SRRD, SRRM2, SRSF4, SRSF5, SRSF9, SSBP3, SSX3, SSX5, STAT5A, STUB1, SUGP2, TACC3, TADA2A, TADA3, TAF11, TAF13, TAF1D, TAF4,
TCERG1, TENT4B, TFAP2A, TGFBRAP1, THAP3, THAP5, THRAP3, TIMM8A, TIPRL, TKT, TLCD1, TMBIM4, TMEM167A, TMEM201, TMEM240, TMEM242, TMEM39B, TMEM44, TMEM97, TMEM9B, TMSB10, TNPO1, TOMM70, TOR1AIP2, TOR2A,
TRIM28, TRIM46, TRIM61, TRMT10C, TRMT2A, TSC22D2, TSLIG3B, TUBB4B, TUSC2, TXNRD1, UBAP2L, UBB, UBE2A, UBE2O, UBE2Q1, UBE2S, UBE2Z, UBR5, UCHL5, UGCG, UMPS, UNC119, UNC45A, UNC50, UQCR10,
UQCR11, UQCRQ, UXS1, VCF2, VEZT, VMA21, VOPP1, VPS36, VPS4A, VPS53, VPS9D1, WARS2, WDR48, WDTC1, XKR7, XKR8, XYLT2, YEATS2, YPEL4, YTHDF2, ZBTB45, ZEB2, ZFC3H1, ZFX, ZFYVE26,
ZNF143, ZNF236, ZNF593, ZNF638
